Compound: aminohippuric acid
Species: Homo sapiens
Database: DSigDB
Evidence: PubChem bioassay activity

Targets (2):
- MAPT (microtubule associated protein tau): Potency 31.6228 uM
- HTT (huntingtin)
